microRNA set: GO0051151 negative regulation of smooth muscle cell differentiation
Species: Homo sapiens
Database: miEAA, miRWalk GO mature

microRNAs (12):
- hsa-let-7a-5p
- hsa-let-7b-5p
- hsa-let-7c
- hsa-miR-124-3p
- hsa-miR-30d-5p
- hsa-miR-335-5p
- hsa-miR-373-3p
- hsa-miR-423-5p
- hsa-miR-499a-5p
- hsa-miR-615-3p
- hsa-miR-744-5p
- hsa-miR-92a-3p
